Transcription factor: SIX3 (SIX homeobox 3)
Species: Homo sapiens
Database: ChEA3 tissue library, upper GI
Content: genes co-expressed with the factor in samples of this tissue

Co-expressed genes (300):
PCNX2, CDIN1, SLC60A2P1, ME2, PCDHGA10, MIXL1, OSBPL6, FGF8, PLD5, TPH1, MYOG, NR6A1, SHOX, SLC3A1, RIC8B, WIPF3, SYT14, ADAM17, SLC13A5, PLEKHA3, BICC1, NTNG1, RP11-93O17.2, RP11-617J18.1, CTD-2299E8.1,
FADS3, SLC2A4, PPARA, SPATA17, WDR43, SLC30A7, OR9Q1, ARHGEF26, AC006509.7, SPATA4, SCYL3, SRGAP1, PCDHB1, GRIN2A, ZNF26, ZNF268, GCNT4, ZBTB20, DCD, KAT7, RIT1, MIA2, ARID3A, TRIM41, GTF2IP13,
RP11-354K4.1, SLX4IP, TRABD2A, APOOL, GBP1P1, RP11-229P13.2, SCIN, RP11-628J14.1, RP11-484L7.1, TTC19, PLCE1, PRRG3, TTC39C, MSR1, AVL9, LCMT2, ZNF70, PPM1N, RP5-994D16.11, RDH11, RP11-179A10.2, USP8, SDC3, ZNF280B, NMD3,
UBE2W, PRCP, RP11-38O23.4, SINHCAFP3, GPM6A, ATAD3C, TMEM106B, PTEN, CCNI2, RP5-928E24.4, RP11-480O10.2, RP11-694O4.1, UBXN6, CADPS, RP11-290O12.1, GABBR2, RPSAP48, TNRC6B, GIGYF1, CPEB1, ZNF426, CARD8, PARD6B, ZNHIT1, ADH6,
DPP6, PLA2G4C, EYA1, ANKRD1, MAFF, HS3ST1, GJD2, USF1, SRSF6, SEZ6, GSTM3, MIMS1, SENP5, COX7B, SULT1A1, ZNF397, AC000367.1, HMGN1P14, CACNA1A, BMPR1B, MACC1, EEF1A1P31, RIC3, UGT2B11, SLITRK2,
RP11-154D6.2, NABP1, FOXP1, RP11-325O24.5, MMAB, RNASEH2B, HEPACAM, IREB2, RP11-334E6.2, NPM1P40, BAP1, CAMK2B, BTN3A2, ZNF414, SLITRK4, FAM107A, FGF12, ZNF7, TULP4, CTD-2062F14.2, B3GAT2, CHMP3, MIX23, LMOD3, CDH6,
HTATSF1P1, UBE2D4, CRB1, BZW1, NKX3-1, AC008810.1, AL135745.1, SOCS2, CNNM2, ZNF688, ZNF83, ZNF100, RBM22P2, NOG, TIMM50, TTC39B, TFDP2, RP11-24B13.2, PCDHA5, L2HGDH, RP11-217O12.1, MAEA, CNKSR2, GMFB, KCNJ3,
LRTM1, KLLN, PGBD4, RPGRIP1, RPS14P4, RP13-93L13.2, KLHL34, TMTC3, BTBD9, PRRT2, PLA2R1, NEUROD2, YIPF4, GDPGP1, MAST4, RNF152, CNTLN, ZNF302, RP11-113I24.1, SENP7, RP4-569D19.5, REX1BD, ATP5F1A, MTHFD2P1, MTO1,
ASB8, APOBEC3D, KANK1, PIAS2, SOX11, BTBD7P1, AC004386.4, BCDIN3D, PDGFA, KIAA1210, CA14, SPG7, CHST5, RP11-643A5.1, ESRRB, CPB1, SLC24A2, CHST12, RAPGEF4, SLC25A48, PDK1, DCUN1D3, TMEM144, SHH, IRF2BPL,
SRGAP2B, AC109486.1, RGS12, MLLT3, FBXO33, HS3ST3B1, USP28, HSPA4, GPR85, FBXL18, RPS3AP46, BROX, NAALADL2, GTF2H5, DPPA4, LYPD4, KPNB1, HNRNPA1P54, H4C15, RAD54L2, UBTFL9, CNOT7, ZSWIM1, CD47, IL5RA,
LYRM1, RP11-358L22.2, DBN1, AC018634.9, RAD52, ERBB3, SENP2, TNFRSF13C, EMX2, TTC28, SCAND2P, LRRC69, CTC-340A15.1, CDC42SE1, LLNLF-187D8.1, FAM124A, ARID5B, NCALD, DSEL, DNMT3A, ANK3, ADD2, MTND1P23, LIPH, RAD51C,
RGS16, BACH2, PAX5, ZNF557, PSMB9, KAT6A, EML6, FAM197Y8, TRIM64B, WNT3, GPR35, POLR1C, AC008914.1, RPF2P1, AC004057.1, RP11-331N16.1, ITGAX, ORC6, PXMP4, MTATP8P1, RBMY2NP, LARS1, ACVR2B, RP11-536C10.14, NEGR1
